Organism: Homo sapiens
Source: MSigDB 2026.2.Hs, Human Phenotype Ontology

Members (33):
ABHD5, AHDC1, AMOTL1, ARVCF, CDC6, COL2A1, COMT, EBF3, FIG4, FN1, GP1BB, HIRA, HNRNPH1, HYAL2, JMJD1C, KAT6A, KCTD1, MED16, POLR3A, PTPRF, RBM10, RNU4-2, RNU5B-1, RREB1, SCARF2,
SEC24C, SLC35C1, SMAD4, SMS, TBX1, UFD1, ZMYM2, ZSCAN10

Gene set: HP_SMALL_EARLOBE
Small earlobe. Reduced volume of the earlobe. [https://orcid.org/0000-0002-0736-9199, PMID:19152421]
Exact source: HP:0000385
